Set: monocyte
Species: Homo sapiens
Database: Harmonizome dataset TISSUES Curated Tissue Protein Expression Evidence Scores
Description: A mononuclear phagocytic leukocyte, 13 to 25 mm in diameter, with an ovoid or kidney-shaped nucleus, containing lacy, linear chromatin and abundant gray-blue cytoplasm filled with fine reddish and azurophilic granules. Formed in the bone marrow from promonocytes, monocytes are transported to tissues such as the lung and liver, where they develop into macrophages. (BRENDA Tissue and Enzyme Source Ontology, BTO_0000876)
Set type: tissue
Association: protein-tissue associations by integrating evidence from manual literature curation
Measurement: association by literature curation

Genes (118):
- HHEX (hematopoietically expressed homeobox)
- PIK3C2B (phosphatidylinositol-4-phosphate 3-kinase catalytic subunit type 2 beta)
- ITGB3 (integrin subunit beta 3)
- DCSTAMP (dendrocyte expressed seven transmembrane protein)
- CTSS (cathepsin S)
- CD300E (CD300e molecule)
- CXCL9 (C-X-C motif chemokine ligand 9)
- TLR5 (toll like receptor 5)
- LITAF (lipopolysaccharide induced TNF factor)
- LY6E (lymphocyte antigen 6 family member E)
- PDE4A (phosphodiesterase 4A)
- MARK3 (microtubule affinity regulating kinase 3)
- OSCAR (osteoclast associated Ig-like receptor)
- SERPINB2 (serpin family B member 2)
- DUSP7 (dual specificity phosphatase 7)
- OASL (2'-5'-oligoadenylate synthetase like)
- TMEM176B (transmembrane protein 176B)
- RUNX1 (RUNX family transcription factor 1)
- ARIH1 (ariadne RBR E3 ubiquitin protein ligase 1)
- OAS3 (2'-5'-oligoadenylate synthetase 3)
- CD14 (CD14 molecule)
- NEU1 (neuraminidase 1)
- GPR171 (G protein-coupled receptor 171)
- ATP6V1C1 (ATPase H+ transporting V1 subunit C1)
- CCL23 (C-C motif chemokine ligand 23)
- PRCC (proline rich mitotic checkpoint control factor)
- ACP5 (acid phosphatase 5, tartrate resistant)
- CMPK1 (cytidine/uridine monophosphate kinase 1)
- CLIP1 (CAP-Gly domain containing linker protein 1)
- IL1B (interleukin 1 beta)
- C1QA (complement C1q A chain)
- FBP1 (fructose-bisphosphatase 1)
- ABCA10 (ATP binding cassette subfamily A member 10)
- ABCA6 (ATP binding cassette subfamily A member 6)
- IFNAR2 (interferon alpha and beta receptor subunit 2)
- MAP4K3 (mitogen-activated protein kinase kinase kinase kinase 3)
- PPBP (pro-platelet basic protein)
- CCRL2 (C-C motif chemokine receptor like 2)
- IL36B (interleukin 36 beta)
- BANP (BTG3 associated nuclear protein)
- ABCA9 (ATP binding cassette subfamily A member 9)
- CD300LD (CD300 molecule like family member d)
- HCAR2 (hydroxycarboxylic acid receptor 2)
- VMO1 (vitelline membrane outer layer 1 homolog)
- CES1 (carboxylesterase 1)
- TNFSF13B (TNF superfamily member 13b)
- SIRPA (signal regulatory protein alpha)
- LILRA3 (leukocyte immunoglobulin like receptor A3)
- RC3H2 (ring finger and CCCH-type domains 2)
- TYROBP (transmembrane immune signaling adaptor TYROBP)
- SLC66A1 (solute carrier family 66 member 1)
- CLEC17A (C-type lectin domain containing 17A)
- CTSK (cathepsin K)
- LILRB4 (leukocyte immunoglobulin like receptor B4)
- ATP6V0D1 (ATPase H+ transporting V0 subunit d1)
- SIGLEC1 (sialic acid binding Ig like lectin 1)
- CHIT1 (chitinase 1)
- CCR3 (C-C motif chemokine receptor 3)
- ADAM17 (ADAM metallopeptidase domain 17)
- CD27 (CD27 molecule)
- CCL24 (C-C motif chemokine ligand 24)
- ZNF785 (zinc finger protein 785)
- JOSD2 (Josephin domain containing 2)
- HBEGF (heparin binding EGF like growth factor)
- SCO2 (synthesis of cytochrome C oxidase 2)
- LY86 (lymphocyte antigen 86)
- CCR5 (C-C motif chemokine receptor 5)
- RUVBL1 (RuvB like AAA ATPase 1)
- CTSG (cathepsin G)
- MT1H (metallothionein 1H)
- C1QC (complement C1q C chain)
- RPL26 (ribosomal protein L26)
- CLEC10A (C-type lectin domain containing 10A)
- TXN (thioredoxin)
- NFKBIA (NFKB inhibitor alpha)
- LILRA6 (leukocyte immunoglobulin like receptor A6)
- ABCA7 (ATP binding cassette subfamily A member 7)
- CXCL5 (C-X-C motif chemokine ligand 5)
- SOAT1 (sterol O-acyltransferase 1)
- ZNF688 (zinc finger protein 688)
- CXCL1 (C-X-C motif chemokine ligand 1)
- EMILIN2 (elastin microfibril interfacer 2)
- VSTM1 (V-set and transmembrane domain containing 1)
- NFKBIZ (NFKB inhibitor zeta)
- TOR2A (torsin family 2 member A)
- GPD1 (glycerol-3-phosphate dehydrogenase 1)
- LTC4S (leukotriene C4 synthase)
- RUNX1T1 (RUNX1 partner transcriptional co-repressor 1)
- MAP4K4 (mitogen-activated protein kinase kinase kinase kinase 4)
- CXCR4 (C-X-C motif chemokine receptor 4)
- TFE3 (transcription factor binding to IGHM enhancer 3)
- ATP6V1E1 (ATPase H+ transporting V1 subunit E1)
- TM4SF19 (transmembrane 4 L six family member 19)
- CCL17 (C-C motif chemokine ligand 17)
- CCL22 (C-C motif chemokine ligand 22)
- M1AP (meiosis 1 associated protein)
- FUOM (fucose mutarotase)
- MMP12 (matrix metallopeptidase 12)
- CCR1 (C-C motif chemokine receptor 1)
- CEACAM1 (CEA cell adhesion molecule 1)
- PARG (poly(ADP-ribose) glycohydrolase)
- ATP10D (ATPase phospholipid transporting 10D (putative))
- CYSLTR1 (cysteinyl leukotriene receptor 1)
- CXCL11 (C-X-C motif chemokine ligand 11)
- CLEC4D (C-type lectin domain family 4 member D)
- FCAR (Fc alpha receptor)
- PTK2B (protein tyrosine kinase 2 beta)
- CXCL3 (C-X-C motif chemokine ligand 3)
- TCIRG1 (T cell immune regulator 1, ATPase H+ transporting V0 subunit a3)
- LILRB2 (leukocyte immunoglobulin like receptor B2)
- SIGLEC14 (sialic acid binding Ig like lectin 14)
- FPR2 (formyl peptide receptor 2)
- NFKBIL1 (NFKB inhibitor like 1)
- SLAMF7 (SLAM family member 7)
- IRF8 (interferon regulatory factor 8)
- TNIP3 (TNFAIP3 interacting protein 3)
- COXFA4L3 (cytochrome c oxidase associated subunit FA4L3)
- TREM1 (triggering receptor expressed on myeloid cells 1)
